Phenotype: abnormal behavioral response to nicotine
Species: Rattus norvegicus
Database: Rat Genome Database, Mammalian Phenotype annotations
Description: any anomaly in the behavioral response induced by nicotine, such as induced hyperactivity or stereotypic behavior
Identifier: MP:0020160
Synonyms: abnormal behavioural response to nicotine
Parent terms: is a abnormal behavioral response to addictive substance
Child terms with annotated genes: enhanced behavioral response to nicotine (1); impaired behavioral response to nicotine (1)

Genes whose perturbation gives this phenotype (1):
- Oprl1 (opioid related nociceptin receptor 1): PMID:34854073

Further genes annotated to more specific terms (2):
Chrna5, Grm2
